PROROXAN HYDROCHLORIDE
Homo sapiens, Harmonizome dataset DGIdb Drug Targets 2026

Link: https://dgidb.org/results?searchType=drug&searchTerms=PROROXAN HYDROCHLORIDE
Set type: drug
Association: protein-drug associations by data aggregation and curation
Measurement: association by data aggregation

Genes (7):
- TAAR1 (trace amine associated receptor 1)
- PLK1 (polo like kinase 1)
- KDM4E (lysine demethylase 4E)
- ALDH1A1 (aldehyde dehydrogenase 1 family member A1)
- IDH1 (isocitrate dehydrogenase (NADP(+)) 1)
- NFE2L2 (NFE2 like bZIP transcription factor 2)
- EHMT2 (euchromatic histone lysine methyltransferase 2)
